Organism: Bos taurus
Source: Gene Ontology annotations
Aspect: molecular function
Evidence codes: ISS sequence or structural similarity

Genes annotated directly (1):
- SAMHD1 (SAM and HD domain containing deoxynucleoside triphosphate triphosphohydrolase 1): enables, ISS

GO term: triphosphoric monoester hydrolase activity
Catalysis of the hydrolysis of a triphosphoester to give a triphosphate group and a free hydroxyl group.
Identifier: GO:0016793
Parent terms: is a phosphoric ester hydrolase activity
Child terms with annotated genes: dGTPase activity (1); deoxynucleoside triphosphate hydrolase activity (1)
